Organism: Homo sapiens
Source: Enrichr library Orphanet Augmented 2021
Set type: genes associated with a disease
Resource: http://www.orphadata.org/

Genes (100):
CYP8B1, FGG, UGT1A4, AGXT2, HPX, CRP, CFHR3, APOA5, F13B, TM4SF4, TAT, SLCO1B1, CFHR5, UGT1A6, MTND4P20, AHSG, SLCO1B3, C8B, RTP3, HAO2, FYTTD1P1, CLDN2, UGT2B10, SLC22A10, UGT1A3,
GC, PON1, SLC17A2, IGFBP1, ACNATP, FGB, SLC2A2, UGT2B27P, ANXA10, SLC25A47, SLCO1B7, GYS2, SAA4, OR10J6P, HAO1, TTPA, KNG1, AADAC, LBP, APCS, SMUG1P1, HABP2, AKR1C4, SERPINA7, FGA,
C8A, SLC17A1, UGT1A9, AMBP, UGT1A2P, SERPINA4, UGT2B4, CPB2, PON3, C3P1, BAAT, MBL2, CFHR2, ANGPTL3, UROC1, PAH, PRODH2, AFM, LPA, FGL1, TM4SF5, MAT1A, FOXA2, ALB, AADACP1,
FETUB, APOH, C9, SERPINC1, APOC3, TRMT112P4, OTC, ABCG8, CPN1, INHBC, CYP2C19, F2, ACOT12, SERPINA6, CFHR4, AC005336, TDO2, ADH1A, F9, SERPINA11, F11, NR1H4, CFHR1, CCND2P1, ABCB11

Gene list: Rotor syndrome ORPHA:3111
